Organism: Homo sapiens
Source: Probes & Drugs

Targets (10):
- KDM4E (lysine demethylase 4E): biochemical pActivity 4.55
- MAPT (microtubule associated protein tau): biochemical pActivity 4.6
- ALDH1A1 (aldehyde dehydrogenase 1 family member A1): biochemical pActivity 4.45
- NPSR1 (neuropeptide S receptor 1): biochemical pActivity 4.7
- HPGD (15-hydroxyprostaglandin dehydrogenase): biochemical pActivity 4.55
- RORC (RAR related orphan receptor C): biochemical pActivity 4.62
- CYP2D6 (cytochrome P450 family 2 subfamily D member 6 (gene/pseudogene)): biochemical pActivity 8.25
- CYP1A2 (cytochrome P450 family 1 subfamily A member 2): biochemical pActivity 4.8
- CYP2C19 (cytochrome P450 family 2 subfamily C member 19): biochemical pActivity 4.7
- FTL (ferritin light chain): biochemical pActivity 4.45

Compound: PD229484
